peptide antigen transport
Gallus gallus, Gene Ontology annotations

The directed movement of a peptide antigen into, out of or within a cell, or between cells, by means of some agent such as a transporter or pore. The peptide antigen is typically, but not always, processed from an endogenous or exogenous protein.

Identifier: GO:0046968
Parent terms: is a peptide transport; part of antigen processing and presentation of peptide antigen
Aspect: biological process
Evidence codes: IEA electronic annotation

Genes annotated directly (1):
- TAP2 (transporter 2, ATP binding cassette subfamily B member, MHCB region): involved in, IEA
